# SOX3

Organism: Homo sapiens
Source: Harmonizome dataset Pathway Commons Protein-Protein Interactions
Set type: interacting protein
Association: protein-protein associations from low-throughput or high-throughput protein-protein interaction data
Measurement: association by data aggregation

SRY (sex determining region Y)-box 3. This gene encodes a member of the SOX (SRY-related HMG-box) family of transcription factors involved in the regulation of embryonic development and in the determination of the cell fate. The encoded protein may act as a transcriptional regulator after forming a protein complex with other proteins. Mutations in this gene have been associated with X-linked mental retardation with growth hormone deficiency. [provided by RefSeq, Jul 2008] (NCBI Entrez Gene Database, 6658)

Genes (2):
- PAX6 (paired box 6)
- SUMO1 (small ubiquitin like modifier 1)

Link: http://www.ncbi.nlm.nih.gov/gene/6658
